hsa-miR-501-5p
Homo sapiens, Harmonizome dataset TargetScan Predicted Conserved microRNA Targets

Link: http://www.targetscan.org/cgi-bin/targetscan/vert_70/targetscan.cgi?mirg=hsa-miR-501-5p
Set type: microRNA
Association: target gene-microRNA associations predicted using conserved miRNA seed sequences
Measurement: association by computational motif search

Genes (275):
LRP6, KCTD15, ADRA2B, SSX2IP, PLP1, MAN2A2, PLXNB1, CCDC140, JMY, CDC27, SYAP1, STXBP1, PEX5L, MYLK, PRDX3, ALX1, TFAM, STEAP2, LPIN3, LPIN1, SATB1, UBAP1, NR2F2, ARK2C, PEX12,
NEXMIF, SHANK2, ATL2, TFRC, SPRR2F, SSR3, ADCYAP1, H2AX, HSPA4L, MPZL1, PANK3, CHMP5, TEKT3, TAF5L, TM2D2, LPAR1, ZMAT3, BCL6, ZBTB38, ZBTB43, PANX1, PKNOX1, JUN, KRR1, SPRTN,
SLC71A2, FBXO34, RABGEF1, UCK2, BCL9L, PNN, UBE4B, ZC3H4, ATP6V1H, RGSL1, FFAR4, HNRNPC, RBPMS2, MAFB, GATAD2B, IKZF2, PLA2G12A, PI4KB, UBE2L3, ERRFI1, RBM17, ZC3H7A, TNNI2, GLI3, ELAVL4,
CCDC25, GRAMD4, SKA2, SYT7, RET, HOOK3, KIT, WWC2, PDIA3, MTAP, SPPL3, KIF1C, UBE2Q1, SLC24A2, PRKCE, CACHD1, PPP1CB, ROBO2, SPOPL, SENP3, MN1, CHD5, ZBTB18, KIF24, RPS6KA3,
PDK1, RGL1, NFKB2, GRPEL2, CELSR2, RAD18, PPP1R3B, STK16, KCNH2, TMEM106B, FRMD6, NOL4, MTDH, LEF1, ALS2, SECISBP2L, PAQR8, POU3F1, CYLD, IGFBP5, ABI2, BBS10, PITX2, IGF2BP1, GRIA1,
CUX2, PIK3AP1, ABR, CS, SLC25A43, ICA1L, RCOR3, HSDL2, CELF2, PHC1, DNAJC6, DNAJB14, WIPF2, USP12, TRAK2, BCAP29, DGKI, NFASC, PPP6R3, TTPA, HOXB8, MDM4, PCNX1, SANBR, ATXN1L,
SH2B3, DCLK1, ADAMTS9, PTPN3, TRIM39, TIA1, CHODL, SOX11, SBNO1, EVA1A, MTURN, HES5, SUZ12, CORO2B, LRP8, ATP1B4, ABCE1, SYS1, IGF2BP2, PBX1, C8orf82, PHLDA1, PLAGL2, CSRNP2, PIGM,
PTER, DKC1, LIN28B, KLHL14, ADIPOR2, TMEM135, PTPN11, MAP4, SLC24A4, APOLD1, MAP3K8, GSE1, IL6R, RNF144B, AEBP2, ADGRF3, CCSER2, AFF3, HSF5, UBE2E3, FAF2, PHIP, PPP2R5E, DNAL1, SRSF2,
FAAP20, C3orf80, CTDSP1, PCYT1B, RBM27, DCC, ZEB1, TOMM70, GPR26, LDB3, TXLNA, SCRN1, RPGRIP1L, SPMIP4, RBM19, LARP1, RNF11, ZMYM2, STK4, THSD4, ENPP6, MTMR9, MME, CTNNBIP1, MEF2C,
SOX4, ANKRD22, KCNN3, IGF1R, TNFSF10, SMC1A, CAMTA1, RSU1, GPR180, ATP2B4, ZNF516, MEX3A, LTN1, DCX, ESRRG, RBM8A, PEG10, POU2F2, RABL3, MBNL1, ACADSB, EIF4E3, CCND2, MED1, CD93,
SPRY3, SMCR8, RMDN1, BTG1, CUX1, BNC2, TNRC6B, CTDSPL2, ZNF260, RLIM, QKI, ZIC4, ADCY1, LPP, ZBTB34, INO80D, ZNF24, SAP30L, UBN2, SAMD5, ZNF618, AMMECR1, PTAR1, ADARB2, BCLAF1
